# Yaba monkey tumor virus Ig domain OX-2-like protein

Organism: Homo sapiens
Source: Enrichr library Virus-Host PPI P-HIPSTer 2020
Set type: human proteins that interact, or are predicted to interact, with a virus or viral protein
Resource: http://phipster.org/

Genes (181):
CEACAM4, TRIM28, SCN5A, SRC, ADRB2, ERBB3, CEACAM16, YWHAE, CCL8, ELAVL1, GRB2, LYZL2, DIAPH1, HLA-DMA, CD7, CADM2, FCRLA, CEACAM19, EGFR, TREML2, SRPK2, SCN4B, ITGB1, TP53, SUMO1,
SCN3B, BRCA1, FGFRL1, UNC5C, XRCC6, SLAMF9, DTX3, APP, EVL, Q6P2N6, IGSF11, AMY1A, CD79A, IL2RA, SIRPD, CD8A, STAT3, VTCN1, LY9, CCL7, ITGA4, VSTM4, TREM2, CCL11, ICOSLG,
CD200R1L, CD4, FMNL1, RBM15, DAG1, EZR, ICOS, LILRB1, FCMR, AMY2A, SIRPB2, IL1RAPL1, TRBV12-3, VSTM2B, TNF, HLA-A, VSIG2, UBC, EP300, YWHAB, MPZ, SMARCC1, CEACAM21, SIGLEC15, VARS1,
ICAM2, LYZ, ULBP2, CDK2, ERBB2, RPL13, VSTM5, B2M, KIR2DS2, LSAMP, TARS1, MPZL3, BTNL9, PSMD1, RAD23B, PSG2, UBB, CPSF6, SCN2B, NECTIN3, TREM1, KLK3, SFN, NRG2, ITGAL,
CRTAM, NPM1, IGSF8, MSN, APC, ESAM, VCAM1, HHLA2, MYBPC2, FLT1, ARRB2, YWHAG, RAET1L, RAP1A, TRB, HMCN2, CD300E, LRRC24, PLAUR, RAET1G, HLA-C, GPA33, TREML4, SUMO2, HLA-B,
JAM2, NECTIN2, IZUMO1, NCR2, UBD, VEGFA, CD200R1, NRG1, HAPLN2, PILRB, ALPK3, YWHAQ, CD300LD, NEDD8, KAZALD1, HEPACAM, PTPN21, TRBC2, SQSTM1, VCPIP1, CD8B, TTN, KDR, HLA-G, YWHAZ,
VSTM2L, TRA, HRAS, KIR3DS1, CTLA4, FN1, ERBB4, CD3E, LILRB2, PSMD4, ICAM1, STAT1, MEX3C, FCAMR, MYBPHL, FASLG, LAIR2, VCP, YWHAH, BTNL10P, INSR, VWF, PRNP, PFAS, ILDR1,
KIR2DL2, SLAMF7, BCAN, TRGV3, AMY2B, BAG3
